Kinase: MAP2K1 (mitogen-activated protein kinase kinase 1)
Species: Homo sapiens
Database: KEA3, Cheng.KSIN library
Content: kinase-substrate interactions compiled by Cheng and colleagues

Substrates (8):
- TAL1 (TAL bHLH transcription factor 1, erythroid differentiation factor)
- MAPK3 (mitogen-activated protein kinase 3)
- KRT8 (keratin 8)
- MAPK1 (mitogen-activated protein kinase 1)
- RAF1 (Raf-1 proto-oncogene, serine/threonine kinase)
- GSK3B (glycogen synthase kinase 3 beta)
- NEK3 (NIMA related kinase 3)
- PRKCD (protein kinase C delta)
